Organism: Rattus norvegicus
Source: Gene Ontology annotations
Aspect: biological process
Evidence codes: IBA biological aspect of ancestor

Genes annotated directly (1):
- Cda (cytidine deaminase): involved in, IBA

GO term: uridine biosynthetic process
The chemical reactions and pathways resulting in the formation of uridine, uracil riboside, a ribonucleoside very widely distributed but occurring almost entirely as phosphoric esters in ribonucleotides and ribonucleic acids.
Identifier: GO:0046109
Synonyms: uridine anabolism; uridine biosynthesis; uridine formation; uridine synthesis
Parent terms: is a uridine metabolic process; is a pyrimidine ribonucleoside biosynthetic process
